# STX12

Organism: Homo sapiens
Source: Enrichr library BioPlex 2017
Set type: proteins that physically interact with the named protein or belong to its complex
Resource: http://bioplex.hms.harvard.edu/

Genes (59):
SNAP23 TBC1D15 GOSR2 VAMP8 ADPGK COG6 TBC1D17 EIF2B1 NOC4L EIF2B5 SNAP47 VAMP3 GOSR1 FAM234A STX8 STX7 MOSPD2 FRMD5 VAMP2 USE1 ZKSCAN1 STXBP6 EIF2B4 BZW2 RNF13
GORASP1 CCDC138 TXLNA TRDN STX5 ACP2 STX10 NAPB EIF2B3 SNAP29 STX4 SLC7A1 SEC22B VAMP4 VTI1A ZNF219 STX6 FAM234B NAPA NOP14 STXBP5 EIF2B2 TBK1 SCFD2 NAPG
OPTN VAMP7 GOLGA2 BNIP1 NBAS YKT6 OPN4 VTI1B STX18
